Organism: Homo sapiens
Source: ChEA3 tissue library, breast
Content: genes co-expressed with the factor in samples of this tissue

Co-expressed genes (300):
ATCAY, SVOP, SLC36A2, HAP1, RP11-58E21.1, YWHAQP5, ZNF554, WDR31, MILR1, SAG, SNX29P2, TRIM73, SLC7A14, ZNF90P3, CA5A, IDO2, CTD-3088G3.8, RP11-169L17.3, RP11-44D5.1, RP11-339B9.1, ZNF665, ZNF716, AICDA, RP1-296G17.3, ZNF556,
LRRC57, AC110926.4, OLA1P3, IL12RB1, ZNF383, ZNF850, MORN3, NLRP12, RP11-308D16.2, C2orf92, CTC-281F24.3, ZNF568, RP11-570L14.1, LRRC36, CFAP221, GTF2IP7, LRMDA, PLCXD1, ZNF674, DRAXIN, AC005281.1, FGD5P1, LRTOMT, ZNF684, RP11-111M22.2,
NME6, MDS2, CHRNA7, C5AR2, AC156455.2, NPHP1, SCN3B, MAST1, NOS1, RP11-444E17.6, MOGAT3, AP4S1, PSPN, HYKK, RP11-2I17.1, TMEM116, HINFP, BNIP3P28, ATP1A4, FBXO48, ATP1B4, CLNK, ASB18, VSIG1, ART4,
SIGLEC8, AL354828.1, CCNB3P1, OR7D2, RP11-266I3.1, PCDH11Y, ZKSCAN3, TCF23, NANOG, RP11-15G8.1, ZNF835, SLC19A4P, CCDC62, MS4A10, NPFFR1, ZNF793, DDX25, KCNA7, RPS6KA5, PNLIPRP1, RP11-231P20.2, NMNAT1, RP11-10O17.1, HYAL4, DUX4L16,
TMEM266, AC111200.2, GEMIN6, KIR3DX1, ZNF583, AGO3, RP11-804M7.1, CHST6, SLC26A8, OTUD6A, ZNF90P1, EFCAB11, MTCO1P25, IGHVII-30-43, ZNF347, MAN1C1, RNF125, DNM1P46, TMEM236, MAS1, ZNF726, NMUR1, CASP16P, AL354828.2, UPB1,
PRR19, METTL2B, KRTAP9-6, CCL16, OR13I1P, KIF6, FLT3LG, SEC14L6, AGBL4, MPLKIP, CCDC38, NKAP, ODAPH, MTFMT, CTD-2245F17.3, ZNF677, LCTL, ZNF345, ZNF766, DHODH, ZNF713, AP006285.1, AP006285.2, CACNG8, MCF2L2,
ANKRD45, ZNF385C, SLC5A5, LRRTM4, GALR1, NYAP2, ZNF843, C2orf81, AC016712.1, GPR82, CREG2, ZNF396, RSPH10B2, CTD-2521M24.4, DNAL1, CRPPA, VENTXP4, DNAH9, TCERG1L, CTB-134H23.3, LRRD1, KIRREL3, FFAR4, IZUMO1, ABRAXAS1,
CERS5, RP11-74M13.4, FBXO36, CA6, LRRC2, RP11-1016B18.1, MTO1, ZNF8, PPP5D1P, RPS6P20, ZNF154, SLC51A, SLC47A1, PKNOX1, RILPL2, MRPS17P1, SLC4A5, RP11-77H9.1, MEIOC, ZNF506, CCR4, ZFP14, CDHR4, ELMOD1, SLC16A12,
BCL2L14, SLC24A4, RP11-483G21.3, SLC25A34, PRND, AP005901.1, FAM153B, SMIM31, SLC7A9, MRLN, IGHVII-20-3, ACSL6, WHAMM, SPN, SFTPB, ZSCAN22, ZNF7, RAD51D, FCAR, GOLGA8R, ZNF283, PCDHGA6, ZNF774, KCTD19, DAPK2,
LYRM4, ZNF891, ZBTB8A, TYW5, C17orf75, FOXL2NB, ACBD7, ZDHHC24, XKR5, NQO2, GABPB2, GOLGA6L22, CA14, CNR2, TSPAN10, SYT5, XPNPEP3, RP11-307A17.2, UQCRHL, AC025335.1, CHST12, SLC35E3, DACT3, TCEANC2, LRRC74B,
CTD-2547L16.3, DPY19L2P2, RP11-124D2.7, CNKSR3, SULT1C2, TMEM192, ABHD18, ZNF285, PSG3, ZNF549, RP13-130D24.1, KCNJ5, ZNF490, TCEANC, SLC27A5, RP11-805L22.2, PCDHB1, TPTE2P2, RAB42, EIF1AY, SCAI, SCLY, CCDC163, ZNF620, ASPA,
CYB5R5, SPACA9, CCDC158, NPAP1, ZNF430, ZNF844, FSD2, P2RX3, TMEM169, HMGB1P8, PSMD10P2, ZNF570, CCDC81, DNM1P34, CCDC144CP, MTND4P30, PRR23C, WDR93, PKD1L2, NANOGNB, ACOT11, AC012454.4, CFAP74, GTF2IRD2, THAP6

Transcription factor: CRX (cone-rod homeobox)
